tRNA thio-modification
Drosophila melanogaster, Gene Ontology annotations

The addition a sulfur atom to a nucleotide in a tRNA molecule.

Identifier: GO:0034227
Synonyms: tRNA thiolation
Parent terms: is a tRNA modification
Child terms with annotated genes: tRNA wobble position uridine thiolation (4); mitochondrial tRNA thio-modification (2)
Aspect: biological process
Evidence codes: IEA electronic annotation; ISS sequence or structural similarity

Genes annotated directly (4):
- Ctu2 (Cytosolic thiouridylase subunit 2): involved in, IEA; ISS
- Ctu1 (Cytosolic thiouridylase subunit 1): involved in, IEA; ISS
- Urm1 (Ubiquitin-related modifier 1): involved in, IEA
- Uba4 (Ubiquitin-like activating enzyme 4): involved in, ISS; IEA

Further genes annotated to more specific terms (2):
CG3021, Nfs1
